Barley yellow mosaic virus (Japanese strain II-1): curated Gene Ontology annotations
Source: UniProt-GOA
Evidence codes: ISS sequence or structural similarity

host cell cytoplasmic vesicle (cellular component, GO:0044161)
- Q01206 (Genome polyprotein 1): located in, ISS
